microRNA set: pyridoxal phosphate binding (GO:0030170)
Species: Mus musculus
Database: miEAA, GO Annotations indirect mature

microRNAs (73):
- mmu-miR-3085-3p
- mmu-miR-1195
- mmu-miR-466a-3p
- mmu-miR-3100-5p
- mmu-miR-3064-5p
- mmu-miR-337-5p
- mmu-miR-706
- mmu-miR-181a-5p
- mmu-miR-542-3p
- mmu-miR-294-3p
- mmu-miR-669e-5p
- mmu-miR-741-3p
- mmu-miR-122-5p
- mmu-miR-450b-3p
- mmu-miR-466n-3p
- mmu-miR-1896
- mmu-miR-129-2-3p
- mmu-miR-1953
- mmu-miR-340-5p
- mmu-miR-324-3p
- mmu-miR-431-5p
- mmu-miR-298-5p
- mmu-miR-3110-5p
- mmu-miR-665-3p
- mmu-miR-466d-3p
- mmu-miR-669m-3p
- mmu-miR-302a-3p
- mmu-miR-5125
- mmu-miR-804
- mmu-miR-466m-3p
- mmu-miR-1b-5p
- mmu-miR-466c-3p
- mmu-miR-129-5p
- mmu-miR-194-5p
- mmu-miR-1933-3p
- mmu-miR-1199-5p
- mmu-miR-5127
- mmu-miR-124-3p
- mmu-miR-150-5p
- mmu-miR-302d-3p
- mmu-miR-3105-3p
- mmu-miR-140-5p
- mmu-miR-467g
- mmu-miR-295-3p
- mmu-miR-105
- mmu-miR-881-3p
- mmu-miR-129-1-3p
- mmu-miR-3089-5p
- mmu-miR-3100-3p
- mmu-miR-34b-5p
- mmu-miR-302b-3p
- mmu-miR-291a-3p
- mmu-miR-466e-3p
- mmu-miR-679-5p
- mmu-miR-876-5p
- mmu-miR-703
- mmu-miR-466p-3p
- mmu-miR-3076-5p
- mmu-miR-342-3p
- mmu-miR-466b-3p
- mmu-miR-362-5p
- mmu-miR-466d-5p
- mmu-miR-466o-3p
- mmu-miR-3087-3p
- mmu-miR-709
- mmu-miR-297b-3p
- mmu-miR-466k
- mmu-miR-30e-5p
- mmu-miR-377-3p
- mmu-miR-466i-5p
- mmu-miR-374c-5p
- mmu-let-7b-5p
- mmu-miR-3470a
